glutathione synthase activity
Drosophila melanogaster, Gene Ontology annotations

Catalysis of the reaction: L-gamma-glutamyl-L-cysteine + ATP + glycine = ADP + glutathione + 2 H+ + phosphate.

Identifier: GO:0004363
Parent terms: is a acid-amino acid ligase activity; is a non-ribosomal peptide synthetase activity
Aspect: molecular function
Evidence codes: IBA biological aspect of ancestor; IEA electronic annotation; ISS sequence or structural similarity

Genes annotated directly (2):
- Gss1 (Glutathione synthetase 1): enables, IEA; ISS; IBA
- Gss2 (Glutathione synthetase 2): enables, IEA; ISS; IBA
